# Abnormal Neurocranium Morphology MP:0000074

Organism: Mus musculus
Source: Enrichr library MGI Mammalian Phenotype Level 4 2024
Set type: genes associated with a phenotype
Resource: http://www.informatics.jax.org/

Genes (77):
Alx4, Amer1, Anxa1, Apaf1, Arid5b, Atf4, Axin2, B3glct, Braf, Cbfb, Cited2, Col1a1, Col2a1, Csgalnact1, Ctsk, Ddr2, Disp1, Dlx5, Dlx6, E2f5, Fgf18, Fgfr2, Fgfr3, Fgfrl1, Flnb,
Foxc1, Foxi3, Foxn3, Gas1, Gja1, Gli3, Gusb, Hectd1, Ids, Ifitm5, Itgb1bp1, Lmna, Ltbp3, Memo1, Mmp14, Mnt, Msi1, Msx2, Naa10, Nell1, Nipbl, Nkx3-2, Pex2, Ppib, Prkra,
Psen1, Psip1, Ptch1, Pth1r, Ptpn9, Runx2, Ryk, Samd1, Sc5d, Sf3b4, Sgpl1, Sh3bp2, Sh3pxd2b, Shh, Ski, Slc10a7, Sox5, Spry2, Tacc3, Tbx15, Tcof1, Tfap2a, Tgfb2, Tiparp, Tnfsf11,
Zfand5, Zic3
